Organism: Homo sapiens
Source: Rat Genome Database disease ontology annotations
Evidence codes: EXP inferred from experiment; IAGP association of genotype and phenotype; ISS sequence or structural similarity

Genes annotated directly (1):
- DNAAF2 (dynein axonemal assembly factor 2): EXP from CTD; IAGP from ClinVar; IAGP from OMIM; 5 more

Disease: primary ciliary dyskinesia 10
A primary ciliary dyskinesia that is characterized by outer and inner dynein arm absence, chronic otitis media, sinusitis, recurrent pneumonia and variable occurrence of situs inversus and has material basis in homozygous mutation in the KTU gene on chromosome 14q21.
Identifier: DOID:0110612
Synonyms: CILD10; DNAAF2-RELATED CONDITION; primary ciliary dyskinesia 10, with or without situs inversus
Parent terms: is a primary ciliary dyskinesia
